Organism: Mus musculus
Source: miEAA, GO Annotations indirect mature

microRNAs (6):
mmu-miR-3082-5p, mmu-miR-3097-3p, mmu-miR-3473d, mmu-miR-509-5p, mmu-miR-674-5p, mmu-miR-717

microRNA set: lipid hydroxylation (GO:0002933)
